GO term: mannitol 2-dehydrogenase activity
Species: Saccharomyces cerevisiae S288C
Database: Gene Ontology annotations
Description: Catalysis of the reaction: D-mannitol + NAD+ = D-fructose + NADH.
Identifier: GO:0050086
Parent terms: is a oxidoreductase activity, acting on the CH-OH group of donors, NAD or NADP as acceptor
Aspect: molecular function
Evidence codes: EXP inferred from experiment; IEA electronic annotation

Genes annotated directly (2):
- DSF1 (mannitol dehydrogenase DSF1): enables, EXP PMID:26996892; IEA
- MAN2 (putative mannitol dehydrogenase): enables, EXP PMID:26996892; IEA
